Organism: Homo sapiens
Source: MSigDB 2026.2.Hs, GO biological process

Members (54):
ADORA1 AIM2 ATP2B3 ATP6AP1 ATP6AP2 ATP6V0A1 ATP6V0A4 ATP6V0C ATP6V0D1 ATP6V1A ATP6V1B1 ATP6V1B2 ATP6V1C1 ATP6V1D ATP6V1F ATP6V1G1 ATP6V1G2 ATP6V1G3 ATP6V1H CACNA1A CACNA1D CACNB2 CACNB4 CALB1 CALB2
CHMP2B CHRNA1 CLCN3 CNR1 CX3CL1 DCTN1 DMXL2 DNAJB2 FGGY HAAO IFNB1 IL6 KCNH1 MAP1A NELL2 NPY OSBPL2 P2RX1 P2RY1 PRKAA1 PRKN SLC6A2 SLC8A2 SV2B TAOK1
TMEM175 TSC22D4 TSPOAP1 TYRO3

Gene set: GOBP_NEURON_CELLULAR_HOMEOSTASIS
neuron cellular homeostasis
Exact source: GO:0070050
